GO term: purine ribonucleoside metabolic process
Species: Rattus norvegicus
Database: Gene Ontology annotations
Description: The chemical reactions and pathways involving any ribonucleoside, a nucleoside in which purine base is linked to a ribose (beta-D-ribofuranose) molecule.
Identifier: GO:0046128
Synonyms: purine ribonucleoside metabolism
Parent terms: is a ribonucleoside metabolic process; is a purine nucleoside metabolic process
Child terms with annotated genes: guanosine metabolic process (1); L-methionine cycle (10); adenosine metabolic process (14); inosine metabolic process (6); purine ribonucleoside biosynthetic process (7); purine ribonucleoside catabolic process (6)
Aspect: biological process
Evidence codes: IEA electronic annotation

Genes annotated directly (1):
- Adk (adenosine kinase): involved in, IEA

Further genes annotated to more specific terms (29):
Ptgdrl1, Mtrr, Acp3, Apip, Nt5c2, Enpp4, Urad, Adi1, Xdh, Nt5e, Ahcy, Ahcyl1, Bloc1s6, Aprt, Gnmt, Ak1, Ada, Urah, Nt5c1b, Enoph1, Pgm2, Mri1, Nt5c3a, Mtap, Ptgdr,
Hprt1, Pnp, Nt5c1a, ENSRNOG00000063861
